microRNA set: GO0043367 cd4 positive alpha beta t cell differentiation
Species: Homo sapiens
Database: miEAA, miRWalk GO mature

microRNAs (7):
hsa-miR-146a-5p, hsa-miR-448, hsa-miR-296-3p, hsa-miR-26b-5p, hsa-miR-191-5p, hsa-miR-548b-3p, hsa-miR-335-5p
